ZNF705G (zinc finger protein 705G)
Homo sapiens, ChEA3 tissue library, breast

Content: genes co-expressed with the factor in samples of this tissue

Co-expressed genes (300):
RP3-455E7.1 NUP210P1 UNC93B6 PHKBP1 RBFOX3 ZNF526 KRTAP12-2 RP11-359P18.5 ATOH1 RABL2B RP11-344L13.1 AL360294.1 CTD-2343P13.1 AF121897.4 PLEKHD1 SPATA31E1 BCLAF1P1 INKA2 AKR1D1P1 PRAMEF11 HNRNPA1P40 RP11-48O20.5 MYCLP2 RP11-385M4.3 AC073091.2
KRTAP9-3 OR6C4 P2RX6 NUTM1 ZP3 MAGEB5 FEM1AP2 STRC NEK4P2 OR5B3 CCDC149 LINC02694 TAAR5 MTND2P20 RFPL3 MRPS33P3 LLNLF-136C3.1 HNRNPA1P69 PRAMEF26 AC007136.1 OTOG MED15P6 RP11-544H14.1 FEM1AP4 RP11-478B9.3
RP4-593A12.1 AC090505.5 GAMTP2 KRTAP10-10 CA15P1 RP11-615I2.3 IGHV2OR16-5 DKKL1 MROH3P RP11-88L20.1 PRDX3P3 KRT18P4 EXOSC3P2 C19orf84 KCNK16 TMEM97P2 MTCYBP10 FAM220BP OR52A1 MIPEPP1 AC069154.4 RP11-158L12.2 OLIG3 CEACAMP5 RPS12P15
ABC9-43961700F1.1 RP11-575G13.3 AKR1B1P6 MED15P7 CDK20 RP11-434C1.5 AC009014.3 RP11-118D22.3 ESCO1 TMEM273 TECTB CCL17 RP11-278L15.3 CICP13 RP11-278L15.4 RP4-614C10.1 GGT3P RP11-98P2.1 AC004987.10 AC073150.6 SOST KRTAP9-2 GPHA2 C9orf85 ZNF16
RP11-21G20.4 GSTA5 OR51R1P RP11-224O19.5 RP11-758H6.1 RP11-98L5.5 RP11-427E4.1 AC007908.1 FLYWCH1P1 ELOCP30 ELOCP32 CTC-327F10.1 MTHFD2P4 RP11-638O6.1 GGTLC5P RP11-366M4.18 ARL5AP2 ANKRD63 OR4R3P GGTLC4P IGHV3OR16-16 HOXB1 RP4-810F7.1 QRSL1P2 REXO1L3P
CCNB1IP1P1 IGKV2OR2-1 OR52B2 RP5-1059H15.1 MTND4P21 UBE3AP2 SPATA31C2 AL133247.3 CTD-2315A10.2 TBC1D22A CCDC187 MTND4P25 RP4-753D5.3 GPR61 RP11-12A20.4 STRCP1 DNAJB3P KCNN3 RP4-663N10.3 ANKS6 RP11-365D9.1 RAB9BP1 HYAL6P TEX56P AKR1B10P1
RP11-265D19.7 CDIPTOSP GOLGA2P1 RP11-295B17.6 TP53TG3GP OR5AK3P GUCY2GP RFPL3S GOLGA8S RP11-740D6.3 DCAF13P3 ACCS RPL7P25 SIGLEC11 RCC2P7 GLI1 OR1P1 BMP6P1 RP11-138A23.1 RAET1M MTND5P23 RP11-228G3.1 BPIFA4P FEM1AP1 CCDC140
CTD-2008P7.7 CTD-2336O2.2 AC005077.5 MTND6P10 OR8B12 VAX2 RP11-813B8.2 ARGFXP1 RP1-253B10.2 RP11-428F18.2 GGT8P JADE2 HMGB4 RP11-344N17.9 CCNT2P1 TRBV6-4 PIP5K1P2 ZNF214 PHB1P2 SRMP1 SATL1 NME1P1 RP11-986E7.2 CFC1B KRTAP9-8
CES4A RCC2P5 RP11-144A16.5 PRPH RP11-249C24.12 RNF138P2 GAPDHP54 SLC25A53 IL31RA ACER1 KRTAP12-3 RP6-186E3.1 OR5AR1 RP11-841C19.4 RPS11P6 PHB1P14 IGHVIII-67-4 OR51I1 FAM90A15 OR10AF1P RNF113B YRDCP2 TESPA1 RP11-191L9.5 STKLD1
LILRP1 OR52S1P RPL5P16 GRAMD4P1 BNIP3P6 OR7E4P AC009541.1 RP4-609E1.2 RP11-272M24.2 KLF8 RP11-111A24.2 GPN2 SPATA22 BNIP3P2 EIF2AP4 OR10N1P OR51E1 RP11-507J18.1 RP11-505K9.3 FRG1HP CFL1P7 CDC20P1 GTF3AP6 AC213203.1 HCN4
MED9 SPATA31E2P ZNF19 TPTE2 C1orf94 ANKRD33 MTHFD1P1 ZNF790 SLC35E4 RILP HAUS8 OR10J6P PLA2G10 AF003529.2 RP3-486D24.1 FSD1 KLF14 RP11-96K14.1 SMG1P7 TUBB8P5 IGHV1OR15-2 CCL24 RP11-529A4.12 SPDYE19P FGF22
GAS2L2 RP3-474G15.1 AC074117.13 PTPRVP ZNF346 RP11-203I2.2 RP11-265D19.6 C2CD4D KLF18 AL928654.7 CSTP2 PGPEP1L DDX39BP2 FAR2 KIAA1614 VN2R1P GGTLC3 PRAMEF17 ZSCAN10 VWA5B1 RPL23AP54 OR5AL1 OR52E2 CTD-3020H12.3 NPC1L1
